# RASSF5

Organism: Homo sapiens
Source: miEAA, miRTarBase mature

microRNAs (12):
hsa-miR-124-3p hsa-miR-19a-3p hsa-miR-16-5p hsa-miR-15b-5p hsa-miR-195-5p hsa-miR-374b-5p hsa-miR-335-5p hsa-miR-193b-3p hsa-miR-1-3p hsa-miR-15a-5p hsa-miR-214-5p hsa-miR-19b-3p
